# spinal muscular atrophy

Organism: Homo sapiens
Source: DISEASES (Jensen lab), knowledge channel; confidence from 1 to 5

A motor neuron disease that is a degenerative neuromuscular disease characterized by lower motor neuron degeneration associated with progressive muscle weakness and atrophy.

Genes annotated directly: confidence 5, MedlinePlus (15):
AR, ASAH1, BICD2, BSCL2, DYNC1H1, FBXO38, GARS1, HSPB1, HSPB3, HSPB8, IGHMBP2, REEP1, SMN1, SMN2, UBA1

Identifier: DOID:12377
Synonyms: adult onset spinal muscular atrophy; bulbospinal neuronopathy; distal spinal muscular atrophy; hereditary motor neuronopathies; hereditary motor neuronopathy; myelopathic muscular atrophy
Parent terms: is a motor neuron disease; is a spinal cord disease
Child terms with annotated genes: childhood spinal muscular atrophy (1); Kennedy's disease (1); spinal muscular atrophy with lower extremity predominant (2); autosomal recessive distal hereditary motor neuronopathy (1); autosomal dominant distal hereditary motor neuronopathy (7); X-linked spinal muscular atrophy 2 (1)
